citrate-L-glutamate ligase activity
Sus scrofa, Gene Ontology annotations

Catalysis of the reaction: ATP + citrate + L-glutamate = ADP + phosphate + beta-citryl-L-glutamate.

Identifier: GO:0072591
Parent terms: is a ligase activity, forming carbon-nitrogen bonds
Aspect: molecular function
Evidence codes: IBA biological aspect of ancestor; IEA electronic annotation

Genes annotated directly (1):
- RIMKLB (ribosomal modification protein rimK like family member B): enables, IBA; IEA
